# EMC10

Organism: Homo sapiens
Source: miEAA, miRTarBase mature

microRNAs (34):
hsa-miR-450b-3p, hsa-miR-5187-5p, hsa-miR-4313, hsa-miR-5089-5p, hsa-miR-1248, hsa-miR-545-3p, hsa-miR-4684-5p, hsa-miR-3190-5p, hsa-miR-889-5p, hsa-miR-361-3p, hsa-miR-635, hsa-miR-6892-3p, hsa-miR-377-3p, hsa-miR-188-3p, hsa-miR-2276-5p, hsa-miR-548c-3p, hsa-miR-5088-3p, hsa-miR-1913, hsa-miR-6884-3p, hsa-miR-769-3p, hsa-miR-6774-5p, hsa-miR-3926, hsa-miR-6728-5p, hsa-miR-8485, hsa-miR-185-5p,
hsa-miR-1228-3p, hsa-miR-4738-3p, hsa-miR-548s, hsa-miR-329-3p, hsa-miR-324-3p, hsa-miR-642a-5p, hsa-miR-362-3p, hsa-miR-760, hsa-miR-7160-5p
